# maturation of 5S rRNA

Organism: Arabidopsis thaliana
Source: Gene Ontology annotations
Aspect: biological process
Evidence codes: IBA biological aspect of ancestor; IMP mutant phenotype

Any process involved in the maturation of a precursor 5S ribosomal RNA (rRNA) molecule into a mature 5S rRNA molecule.

Genes annotated directly (2):
- AT3G23700 (Nucleic acid-binding proteins superfamily): acts upstream of or within, IMP PMID:26513458
- DOT2 (SART-1 family): involved in, IBA

Identifier: GO:0000481
Parent terms: is a rRNA processing
